RASD1
Homo sapiens, miEAA, NPInter mature

microRNAs (47):
hsa-miR-106a-3p, hsa-miR-106b-3p, hsa-miR-1228-3p, hsa-miR-124-3p, hsa-miR-1253, hsa-miR-125b-2-3p, hsa-miR-130a-3p, hsa-miR-130b-3p, hsa-miR-140-3p, hsa-miR-143-3p, hsa-miR-144-3p, hsa-miR-145-3p, hsa-miR-17-3p, hsa-miR-1912-3p, hsa-miR-20a-3p, hsa-miR-20b-3p, hsa-miR-2113, hsa-miR-217-5p, hsa-miR-224-3p, hsa-miR-27a-3p, hsa-miR-27b-3p, hsa-miR-301a-3p, hsa-miR-301b-3p, hsa-miR-30a-3p, hsa-miR-30b-3p,
hsa-miR-30c-1-3p, hsa-miR-30d-3p, hsa-miR-30e-3p, hsa-miR-3666, hsa-miR-375-3p, hsa-miR-4253, hsa-miR-4295, hsa-miR-454-3p, hsa-miR-493-3p, hsa-miR-514a-3p, hsa-miR-514b-3p, hsa-miR-519a-3p, hsa-miR-519b-3p, hsa-miR-519c-3p, hsa-miR-519d-3p, hsa-miR-526b-3p, hsa-miR-548u, hsa-miR-555, hsa-miR-577, hsa-miR-616-3p, hsa-miR-6807-3p, hsa-miR-93-3p
